Organism: Homo sapiens
Source: GenCC gene-disease validity submissions

Genes (1):
- RBP4 (retinol binding protein 4): moderate (autosomal recessive, Ambry Genetics); strong (autosomal dominant, Labcorp Genetics (formerly Invitae)) PMID:25910211 PMID:29178648; strong (autosomal dominant, PanelApp Australia) PMID:9888420 PMID:23189188

Disease: microphthalmia, isolated, with coloboma 10
Identifier: MONDO:0014635
